# urinary system disease

Organism: Rattus norvegicus
Source: Alliance of Genome Resources disease annotations
Further genes annotated only to more specific terms: 1377
Evidence codes: IAGP association of genotype and phenotype; IDA direct assay; IEA electronic annotation; IEP expression pattern; IMP mutant phenotype

A disease of anatomical entity that is located in kidney, ureter, bladder and urethra.

Associated genes (18):
- Col4a5 (collagen type IV alpha 5 chain): implicated, IMP (Col4a5<em1Matsu>) PMID:34675305; IMP PMID:34675305
- Esr1 (estrogen receptor 1): implicated, IDA PMID:24259512
- Mbp (myelin basic protein): marker via orthology, IEA based on MBP (Hsa)
- Htr2a (5-hydroxytryptamine receptor 2A): implicated via orthology, IEA based on HTR2A (Hsa) | implicated, IDA PMID:25822577
- Col4a3 (collagen type IV alpha 3 chain): implicated via orthology, IEA based on COL4A3 (Hsa)
- Aqp2 (aquaporin 2): implicated, IAGP PMID:10919858
- Avp (arginine vasopressin): implicated, IAGP PMID:10919858; IAGP (Avp<di>) PMID:10919858
- Adra1a (adrenoceptor alpha 1A): implicated, IMP PMID:16890732
- Esr2 (estrogen receptor 2): implicated, IDA PMID:24259512
- Col4a4 (collagen type IV alpha 4 chain): implicated via orthology, IEA based on COL4A4 (Hsa)
- Vim (vimentin): implicated, IMP PMID:21250919
- Bmp4 (bone morphogenetic protein 4): implicated via orthology, IEA based on Bmp4 (Mmu)
- Lzts2 (leucine zipper tumor suppressor 2): implicated via orthology, IEA based on Lzts2 (Mmu)
- Gfap (glial fibrillary acidic protein): implicated, IMP PMID:21250919
- Mapk1 (mitogen activated protein kinase 1): marker, IEP PMID:22950999
- Fos (Fos proto-oncogene, AP-1 transcription factor subunit): implicated, IDA PMID:22634839 | marker, IEP PMID:22634839
- C3 (complement C3): marker via orthology, IEA based on C3 (Hsa)
- Ugt1a1 (UDP glucuronosyltransferase family 1 member A1): implicated, IAGP PMID:20323028; IAGP (Ugt1a1<j>) PMID:20323028

Identifier: DOID:18
Synonyms: ABNORMALITY OF THE URINARY SYSTEM; non-neoplastic urinary tract disease; urinary system disorder; urinary tract disease; urological disease; urological diseases
Parent terms: is a Urogenital Diseases
Child terms with annotated genes: urofacial syndrome (2); autosomal recessive cutis laxa type IC (1); urolithiasis (47); urinary tract infection (12); congenital anomalies of kidney and urinary tract syndrome with or without hearing loss, abnormal ears, or developmental delay (2); ureteral disease (86); bladder disease (292); urinary system cancer (399); urinary tract obstruction (87); kidney disease (1268); urinary system benign neoplasm (3); urethral disease (20); Urination Disorders (245)
